Organism: Drosophila melanogaster
Source: Gene Ontology annotations
Aspect: molecular function
Evidence codes: IBA biological aspect of ancestor; IDA direct assay

Genes annotated directly (2):
- frc (fringe connection): enables, IDA PMID:11533661
- meigo (medial glomeruli): enables, IBA

Shown not to apply (3):
- Efr (ER GDP-fucose transporter): enables, IDA PMID:19948734
- nac (neuronally altered carbohydrate): enables, IDA PMID:16344471
- frc : enables, IDA PMID:11533660

GO term: UDP-glucose transmembrane transporter activity
Enables the transfer of a UDP-glucose from one side of a membrane to the other. UDP-glucose is a substance composed of glucose in glycosidic linkage with uridine diphosphate.
Identifier: GO:0005460
Parent terms: is a pyrimidine nucleotide-sugar transmembrane transporter activity
